Sall3 (spalt like transcription factor 3)
Mus musculus, RegNetwork

Targets (4):
- Chd7 (chromodomain helicase DNA binding protein 7)
- Pou5f1 (POU domain, class 5, transcription factor 1)
- Sall4 (spalt like transcription factor 4)
- Sox2 (SRY (sex determining region Y)-box 2)
